Organism: Rattus norvegicus
Source: Alliance of Genome Resources disease annotations
Evidence codes: IEA electronic annotation

Associated genes (1):
- Psmc3 (proteasome 26S subunit, ATPase 3): implicated via orthology, IEA based on PSMC3 (Hsa)

Disease: Ebstein-Bezieau neurodevelopmental syndrome
A autosomal dominant intellectual developmental disorder characterized by neurodevelopmental delay, intellectual disability, and varying congenital malformations, most commonly skeletal and cardiac, that has material basis in heterozygous mutation in the PSMC3 gene on chromosome 11p13.
Identifier: DOID:0070693
Parent terms: is a autosomal dominant intellectual developmental disorder
